Organism: Rattus norvegicus
Source: Rat Genome Database disease ontology annotations
Further genes annotated only to more specific terms: 11016
Evidence codes: ISO sequence orthology

Genes annotated directly (3):
- Cyp24a1 (cytochrome P450, family 24, subfamily a, polypeptide 1): ISO PMID:16180015
- Ccnd3 (cyclin D3): disease progression, ISO PMID:17885491
- Pramex1 (PRAME like, X-linked 1): severity, ISO PMID:18709641

Disease: ovary adenocarcinoma
An ovarian carcinoma that derives from epithelial cells of glandular origin.
Identifier: DOID:3713
Synonyms: adenocarcinoma of the ovary; ovarian adenoacanthoma; ovarian adenocarcinoma
Parent terms: is a adenocarcinoma; is a ovarian carcinoma
Child terms with annotated genes: ovarian cystadenocarcinoma (11017); ovarian mucinous adenocarcinoma (2); ovary serous adenocarcinoma (11017)
